microRNA set: regulation of sodium ion transmembrane transport (GO:1902305)
Species: Homo sapiens
Database: miEAA, GO Annotations indirect mature

microRNAs (63):
hsa-miR-1-3p, hsa-miR-124-3p, hsa-miR-1277-5p, hsa-miR-1296-5p, hsa-miR-130b-3p, hsa-miR-1827, hsa-miR-18a-3p, hsa-miR-190a-3p, hsa-miR-1910-3p, hsa-miR-192-5p, hsa-miR-19b-3p, hsa-miR-21-5p, hsa-miR-218-5p, hsa-miR-24-3p, hsa-miR-2467-3p, hsa-miR-30a-5p, hsa-miR-3160-3p, hsa-miR-32-5p, hsa-miR-335-5p, hsa-miR-3612, hsa-miR-3613-3p, hsa-miR-376c-3p, hsa-miR-377-5p, hsa-miR-3924, hsa-miR-423-5p,
hsa-miR-4257, hsa-miR-4290, hsa-miR-4487, hsa-miR-452-3p, hsa-miR-4668-5p, hsa-miR-4695-5p, hsa-miR-4710, hsa-miR-4747-3p, hsa-miR-4786-3p, hsa-miR-488-5p, hsa-miR-5011-5p, hsa-miR-5186, hsa-miR-558, hsa-miR-590-5p, hsa-miR-6072, hsa-miR-6083, hsa-miR-6086, hsa-miR-642a-5p, hsa-miR-650, hsa-miR-6504-3p, hsa-miR-6511a-5p, hsa-miR-656-3p, hsa-miR-665, hsa-miR-6734-3p, hsa-miR-6752-3p,
hsa-miR-6806-5p, hsa-miR-6807-5p, hsa-miR-6886-3p, hsa-miR-6891-3p, hsa-miR-7106-3p, hsa-miR-7113-3p, hsa-miR-7843-3p, hsa-miR-7855-5p, hsa-miR-9-3p, hsa-miR-92a-3p, hsa-miR-92b-3p, hsa-miR-93-3p, hsa-miR-938
